# epidermal cell differentiation (GO:0009913)

Organism: Homo sapiens
Source: miEAA, GO Annotations indirect mature

microRNAs (47):
- hsa-miR-7162-5p
- hsa-miR-3190-3p
- hsa-miR-5680
- hsa-miR-299-3p
- hsa-miR-148a-3p
- hsa-miR-516a-3p
- hsa-miR-145-5p
- hsa-miR-1252-3p
- hsa-miR-8485
- hsa-miR-449b-5p
- hsa-miR-4657
- hsa-miR-615-3p
- hsa-miR-1-3p
- hsa-miR-3978
- hsa-miR-92a-3p
- hsa-miR-8064
- hsa-miR-190b-5p
- hsa-miR-671-5p
- hsa-miR-34a-5p
- hsa-miR-24-3p
- hsa-miR-516b-3p
- hsa-miR-3689f
- hsa-miR-6833-5p
- hsa-miR-6134
- hsa-miR-3689e
- hsa-miR-202-3p
- hsa-miR-3689a-5p
- hsa-miR-125b-5p
- hsa-miR-3689b-5p
- hsa-miR-326
- hsa-miR-324-5p
- hsa-miR-335-5p
- hsa-miR-149-5p
- hsa-miR-192-5p
- hsa-miR-190a-5p
- hsa-miR-4519
- hsa-miR-30a-5p
- hsa-miR-455-3p
- hsa-miR-449a
- hsa-miR-7854-3p
- hsa-miR-874-3p
- hsa-miR-133b
- hsa-miR-152-3p
- hsa-let-7f-5p
- hsa-miR-148b-3p
- hsa-miR-4491
- hsa-miR-520h
